Organism: Homo sapiens
Source: Enrichr library PheWeb 2019
Set type: genes mapped to variants associated with a trait
Resource: http://pheweb.sph.umich.edu/

Genes (20):
- AC093802.1
- CDH3 (cadherin 3)
- COBL (cordon-bleu WH2 repeat protein)
- CYB5B (cytochrome b5 type B)
- DAZL (deleted in azoospermia like)
- EPDR1 (ependymin related 1)
- GPR141 (G protein-coupled receptor 141)
- MCTP2 (multiple C2 and transmembrane domain containing 2)
- NPAS3 (neuronal PAS domain protein 3)
- NTMT1 (N-terminal Xaa-Pro-Lys N-methyltransferase 1)
- OPN4 (opsin 4)
- RABEP1 (rabaptin, RAB GTPase binding effector protein 1)
- RASGRF2 (Ras protein specific guanine nucleotide releasing factor 2)
- RCSD1 (RCSD domain containing 1)
- SH3PXD2A (SH3 and PX domains 2A)
- SLC12A7 (solute carrier family 12 member 7)
- SP100 (SP100 nuclear body protein)
- SPATA3 (spermatogenesis associated 3)
- WAPL (WAPL cohesin release factor)
- ZFP90 (ZFP90 zinc finger protein)

Gene set: Abnormality in fetal heart rate or rhythm
